Organism: Homo sapiens
Source: Harmonizome dataset COMPARTMENTS Text-mining Protein Localization Evidence Scores
Set type: cellular component
Association: protein-cellular component associations from automated text-mining of biomedical literature
Measurement: association by text-mining

Genes (68):
PPA1, NEDD4L, NEDD4, SLC41A1, PIKFYVE, INTS1, VPS28, TSG101, NDFIP1, AKAP5, NEU4, VPS8, SNX4, RNASE1, CTSS, TPCN2, GGA2, ATP12A, HGS, ATP4A, NPC2, ATP13A2, KPNA1, WNT10A, RER1,
HSPA8, CHMP3, CHMP6, CTSA, PPOX, NEU2, USE1, SYCN, NEU3, CHMP2A, NPC1, CHMP4B, TPP1, SORD, PRKN, YKT6, EEA1, FBN2, CHMP4A, OSBP, GAPDH, UGCG, MCOLN1, NAPA, DNAH8,
FCGRT, MGAM, CYTH1, NCSTN, ATP11A, RHEB, MTOR, PIK3C3, LAMP1, SEC61A1, IDH1, NOTCH1, SMPD1, LRP2, CDSN, LAMP2, M6PR, ABCA1

Gene set: vacuolar lumen
The volume enclosed within the vacuolar membrane. (Gene Ontology, GO_0005775)
